Transcription factor: Irf1 (interferon regulatory factor 1)
Species: Mus musculus
Database: TransmiR v3, literature

Activated microRNAs (1):
- mmu-mir-155: BV2, Luciferase reporter assay; PMID 37063422
